Thyroid hormone receptor alpha (THRA)
Therapeutic Target Database, successful target

Gene: THRA
Synonyms: V-erbA-related protein 7; THRA2; THRA1; Nuclear receptor subfamily 1 group A member 1; NR1A1; ERBA1; EAR7; EAR-7; C-erbA-alpha; C-erbA-1
Class: Nuclear hormone receptor
Function: High affinity receptor for thyroid hormones, including triiodothyronine and thyroxine. Isoform Alpha-1: Nuclear hormone receptor that can act as a repressor or activator of transcription.

Drugs by highest clinical status
Approved: Levothyroxine (antagonist); Liothyronine (antagonist); Dextrothyroxine Sodium (modulator)
Phase 2: BCT303 (modulator)
Clinical trial: tiratricol (agonist)
Investigative: 3-(dibutylamino)-1-(4-hexylphenyl)propan-1-one (inhibitor); 3-(3,5-Dibromo-4-hexyloxy-phenyl)-propionic acid (inhibitor); 3-(dimethylamino)-1-(4-hexylphenyl)propan-1-one (inhibitor); 4-(4-hexylphenyl)-4-oxobut-2-enoic acid (inhibitor); (3,5-Dibromo-4-hexyloxy-phenyl)-acetic acid (inhibitor); 1-(4-hexylphenyl)-3-morpholinopropan-1-one (inhibitor); 3-bromo-1-(4-hexylphenyl)propan-1-one (inhibitor); Detrothyronine (inhibitor); (E)-1-(4-heptylphenyl)but-2-en-1-one (inhibitor); (Z)-4-(4-hexylphenylamino)-4-oxobut-2-enoic acid (inhibitor); rT3 (agonist); 3-(4-(benzyloxy)-3,5-dibromophenyl)propanoic acid (inhibitor); 4-hexylphenyl propiolate (inhibitor)
